Organism: Homo sapiens
Source: Harmonizome dataset HMDB Metabolites of Enzymes
Set type: metabolite
Association: protein-metabolite associations by manual literature curation
Measurement: association by literature curation

Genes (45):
- CYP2C8 (cytochrome P450 family 2 subfamily C member 8)
- CYP2D6 (cytochrome P450 family 2 subfamily D member 6 (gene/pseudogene))
- CYP3A5 (cytochrome P450 family 3 subfamily A member 5)
- CYP2A6 (cytochrome P450 family 2 subfamily A member 6)
- UGT2B10 (UDP glucuronosyltransferase family 2 member B10)
- CYP2E1 (cytochrome P450 family 2 subfamily E member 1)
- UGT1A8 (UDP glucuronosyltransferase family 1 member A8)
- UGT2B11 (UDP glucuronosyltransferase family 2 member B11)
- UGT2B28 (UDP glucuronosyltransferase family 2 member B28)
- UGT2A1 (UDP glucuronosyltransferase family 2 member A1 complex locus)
- CYP2C18 (cytochrome P450 family 2 subfamily C member 18)
- UGT1A1 (UDP glucuronosyltransferase family 1 member A1)
- UGT2B17 (UDP glucuronosyltransferase family 2 member B17)
- UGT1A10 (UDP glucuronosyltransferase family 1 member A10)
- CYP2B6 (cytochrome P450 family 2 subfamily B member 6)
- CYP2F1 (cytochrome P450 family 2 subfamily F member 1)
- CYP1B1 (cytochrome P450 family 1 subfamily B member 1)
- CYP2A13 (cytochrome P450 family 2 subfamily A member 13)
- CYP2S1 (cytochrome P450 family 2 subfamily S member 1)
- CYP1A1 (cytochrome P450 family 1 subfamily A member 1)
- UGT2B4 (UDP glucuronosyltransferase family 2 member B4)
- UGT1A9 (UDP glucuronosyltransferase family 1 member A9)
- CYP2A7 (cytochrome P450 family 2 subfamily A member 7)
- CYP3A4 (cytochrome P450 family 3 subfamily A member 4)
- CYP1A2 (cytochrome P450 family 1 subfamily A member 2)
- UGT2B7 (UDP glucuronosyltransferase family 2 member B7)
- CYP4B1 (cytochrome P450 family 4 subfamily B member 1)
- UGT2B15 (UDP glucuronosyltransferase family 2 member B15)
- CYP19A1 (cytochrome P450 family 19 subfamily A member 1)
- CYP2C19 (cytochrome P450 family 2 subfamily C member 19)
- OPRM1 (opioid receptor mu 1)
- CYP3A43 (cytochrome P450 family 3 subfamily A member 43)
- UGT1A7 (UDP glucuronosyltransferase family 1 member A7)
- CYP3A7 (cytochrome P450 family 3 subfamily A member 7)
- UGT1A5 (UDP glucuronosyltransferase family 1 member A5)
- OPRD1 (opioid receptor delta 1)
- UGT1A6 (UDP glucuronosyltransferase family 1 member A6)
- UGT1A3 (UDP glucuronosyltransferase family 1 member A3)
- CYP2C9 (cytochrome P450 family 2 subfamily C member 9)
- UGT2A3 (UDP glucuronosyltransferase family 2 member A3)
- CYP2J2 (cytochrome P450 family 2 subfamily J member 2)
- CYP4Z1 (cytochrome P450 family 4 subfamily Z member 1)
- UGT1A4 (UDP glucuronosyltransferase family 1 member A4)
- CYP4X1 (cytochrome P450 family 4 subfamily X member 1)
- OPRK1 (opioid receptor kappa 1)

Set: Codeine
A morphinane alkaloid found in the opium poppy, Papaver somniferum var. album; has analgesic, anti-tussive and anti-diarrhoeal properties. (Chemical Entities of Biological Interest Ontology, CHEBI_16714)
Link: http://www.hmdb.ca/metabolites/HMDB04995
